Organism: Homo sapiens
Source: Enrichr library DisGeNET
Set type: genes associated with a disease
Resource: https://www.disgenet.org

Genes (1105):
CDKAL1, APOE, KCNJ10, IL10RA, KIR2DL4, SRSF1, SEC14L2, HSPA1L, OSM, PGR, LINC01934, GZMB, HLA-DQB1, ERVK-11, DPP4, RBM45, ZNF767P, DSPP, KCNK5, GZMA, CD40, C3, MIR499A, LOC102723996, LRPPRC,
MIR320A, MT-ND4, MIR15B, CYP2B6, BIRC2, CTNNA3, CASP1, BRCA2, TPI1, PDE7A, KLK10, IL18R1, TMEM39A, AR, TNXB, C3AR1, RGS14, GC, CAST, RIPK1, TIMP2, DRD2, LCN2, LACC1, PSMB9,
IFNA1, HRH1, METAP2, PNMT, MIR20A, MPO, LGMN, TAC1, NR4A2, MIR19B1, LINC02571, IL4R, MIR34A, ICOSLG, TRB, COX5A, CCL8, TSFM, PRF1, MTNR1B, RNF19A, TNFSF11, ABCA1, CD68, ANXA1,
TYK2, NOTCH4, CXCL1, IFI16, PADI4, VCAM1, SLC52A1, BACE1, HCCS, HLA-DRB1, PSMD4, BMP2, MMP1, PDCD1LG2, IDO1, XAF1, P2RX7, ACE, KIR2DL2, CLU, CHGB, LMNB1, SIRT1-AS, CD34, DPYSL2,
MIR146A, FAM20C, CRTC2, MPHOSPH9, ANKFN1, CXCL9, EEF1AKMT3, APCDD1, GBE1, POU5F1, TLR2, SLC1A1, PTPRC, TIMP3, SP140, PER3, PUS10, TPSAB1, ERCC5, CD1B, ICA1, AXL, MAP2, SP3, ITGAM,
NOTCH1, ZGPAT, APOC2, HLA-F, RGS1, DBP, IFNGR2, ERVK-2, ZBTB46, CX3CL1, IL13, CRTAP, ACKR1, CTLA4, IL21, TNFRSF10C, IL32, TLR7, MIR140, CCL20, ZC3HAV1, SDC1, KL, SKIC2, IGHG3,
HSPA4, DUOX1, ITGA1, LMNA, UBASH3A, IRF3, FOXP3, ERVK-6, SCN10A, C1QTNF6, PDXP, BMAL1, ACOT13, MIP, MASP2, PAEP, JAZF1, GAS6, MC1R, SOCS3, CAT, HNRNPA1P10, CD47, CISH, GLO1,
NPY, MICA, OLFM3, FANCG, SUMF1, MIR150, IL1B, EGR2, ZNF433, MIR491, NR1I2, PPT2, ICAM1, CD27, SOD2, NOTCH3, DUOX2, CBLB, CARD14, ERV3-1, BLK, RGCC, LILRA3, EPO, CDR2,
LRP2, SPRED2, MMP8, NCR1, MAPK8, ISYNA1, HCG23, ADAMTS14, IFNG, CUX1, BMP7, AIRE, PRKD2, ERBB3, TIMELESS, TNFRSF11B, TNFRSF19, PRL, NR3C1, TNIP1, CCL19, SPEF2, ATF3, TNFSF9, PPARGC1A,
HNMT, BTNL2, NGF, GRM1, REL-DT, KLRC2, TP53, OCLN, HORMAD2, CSF3, KCNMA1, CERS6, SIRT1, AGAP2, BMP4, CXCL2, WNT3, BMP1, RBPJ, TNFSF13B, POLG, TNFRSF12A, CCL7, XIAP, CAV1,
USP18, MIR200A, ERVK-22, PSG2, ERVW-2, SSRP1, TCF19, PON1, MAVS, HAVCR2, SLC16A1, CYTIP, DARS2, GRM5, DLK1, FFAR2, HMOX1, FN1, TSBP1, MMP28, CXCL13, CFH, DHX40, CREB1, ADAMTS4,
CYP27B1, CRK, AGER, KIR3DL2, CCR1, BCR, MEFV, PXT1, LIF, MYT1, TIMP1, LOC390714, CCN3, EGFR, ARHGEF2, EVI2A, IRF8, PRRT2, PTPN6, PRDX2, ANXA2, B4GALT6, MICB, ZFP36L1, ARHGAP24,
ASIC1, NTN1, CCR8, MIR21, TGFB2, SLC25A27, RIC3, DECR1, IL10, PHRF1, PLEK, SLC30A7, MAPK1, FCGRT, CD46, HLA-DOA, ST8SIA1, SORL1, EHMT2, MIR223, TNFSF15, MACIR, ANP32B, TALDO1, CYP4F3,
MPZ, F9, SH2D2A, CLDN3, SLC25A3, CLECL1, GRAP2, IL12A, MIR155, IL12B, CSGALNACT2, ARHGEF5, CD86, ATM, HACE1, AXIN2, ADRB2, MIR340, USO1, MIRLET7E, TNFRSF10A, KLRB1, RTN4, TAGAP, BAG4,
WWOX, CCR6, ITGA4, MOGAT1, PTHLH, IL4, MECP2, NHS, FAM167A, GALR2, HLA-G, EBF1, RPSA, LANCL1, MMP3, LEP, MIR3681HG, BCL2, AK5, CRLF2, INTS4, IFNAR1, PRDX5, PVT1, MMP2,
HLA-C, SMPD1, B2M, KLRK1, MYNN, CYP7B1, CD4, INS, REG1A, CCL22, EIF2B1, IGHV4-39, HLA-E, SLC44A2, LPP, MIR29B2, TSLP, AGT, IL7R, HLA-B, LOC105379528, HSPA1B, CCND1, IL7, MROH3P,
KIR3DS1, IL17RC, EIF2B4, MST1R, PPARA, CD200R1, CALM1, CD226, MBP, GPC5, ATXN2, EDIL3, KIR2DL3, IL10RB, HLA-DQA1, DLEU1, LBR, HMCES, KIR3DL1, TNFRSF13C, LGALS3, PKLR, NINJ1, CD40LG, BAG6,
NRG1, FASLG, OLIG1, IL6R, GSTM1, STMN1, PRKAR1A, CRYAB, GAL, AGTR1, CASP9, HPGDS, ABCG2, MTHFR, GCA, COMT, IL27, SBNO2, HSPA2, IMMT, CCL15, MYD88, ZBTB38, SLC25A37, ITGB2,
CXCL8, FAS, IL22RA2, CDX2, CARINH, CST7, CD80, KIR2DS1, MT-ATP8, MSC, LINC01193, HNRNPA1, IL23R, CCR5, IGHV3OR16-7, CYP2C19, CD1E, ABCA7, TNFRSF4, IGHV3-69-1, SKAP2, MOG, TBATA, ICOS, AFA1,
NCAM1, CYREN, CEACAM7, CSN3, GNA11, PINK1, PTDSS1, NFE2L2, MBTPS1, HMGB1, SERPINB2, JAK1, TRIM22, TPMT, MIR145, GATA3, TRBV20OR9-2, ADAM17, STK11, ADAD1, SERPINA1, ERVK-20, FCGR1A, PRRC2A, IL23A,
XBP1, ACP1, MMP7, CXCR4, RPS4X, IL12A-AS1, IL17REL, GEM, CHI3L1, ASIC2, MMP25, CHGA, VEGFA, C20orf181, OAS1, ATXN7, MOK, TIMMDC1, ERVH-3, MS4A1, APOA1, NEFL, NPHS1, HFE, UHRF1,
HRES1, GNE, CD1D, FATE1, SELPLG, LAIR1, AHI1, WHR1, NR3C2, BCHE, S100A12, TGFB1, LILRB2, LRCH1, NPEPPS, RPS6, CRYGC, GJB1, TLR1, SLC1A3, NQO1, DUSP15, HAVCR1, IL6, WNK1,
EZH2, BRD10, TRIM5, ARMH1, TMPRSS6, NFKB1, PTPRCAP, SLCO6A1, IL22, LAG3, PVR, MX1, FABP7, TNFRSF25, YTHDF3, GLIS3, NLRP3, PSMD7, ERVK-18, MLANA, IFI30, CSF1R, CYP2D6, PTPA, MERTK,
MAZ, SLC1A4, LTA, CDH3, FOXP1, SIRPG, EVI5, NFYA, RPL5, GAD1, H6PD, CD8A, ATG16L1, HLA-DQA2, CALM3, FCGR3B, ZMIZ1, IFNL3, GRIN2B, RABEPK, S100B, C1D, MIR126, GTF2H4, STAT6,
CRP, SPATA2, PDLIM7, MIR338, IGH, PADI2, KRT20, HTATIP2, MALT1, GRM8, SARS1, CELF1, PRKCE, HCG22, TP63, CD58, SLC3A2, BDNF-AS, LPA, TNFRSF1B, NEFM, GLI1, INS-IGF2, RLFP1, EOMES,
CEACAM3, CARD16, MYRF, VDR, KIR2DL5A, PLAT, CXCL12, S1PR2, IL2RA, IFNLR1, SPAST, IL17C, TLR4, MTR, SERPINE1, SOD1, PML, LILRB1, CDSN, PECAM1, CD6, RTN4R, INPP4B, TNFSF14, CYP2R1,
SORT1, TNFSF13, FYN, TNFRSF10B, ESR1, SGPL1, ADAMTS3, ERVW-1, TOP3A, MST1, COP1, KLC1, ADCYAP1, BLNK, HIF1A, KLK6, FAM107A, TKT, GTF2B, GGCT, LINC01194, PLG, IQGAP1, GPBAR1, DKKL1,
TSPO, GABRA3, CNR1, SERPINA13P, CNTNAP2, IDO2, IFNAR2, MIR17, SOX8, BDNF, GSDMB, CALM2, RELA, SELE, MIR572, SHH, TGM2, CCR7, HOXB4, HSP90B2P, STAT2, DYSF, NT5E, IL2, MYO9B,
TRPV1, MIR20B, DLL4, NDFIP1, NAT1, SYN3, TRPM4, SAE1, ALOX5, NR1H3, TNFRSF1A, NELFE, PLP1, APOD, CYP3A4, KIF5A, HLA-DRB6, GPR3, ETS1, GSTK1, ERVK-32, CRHR1, SLC9A8, SEMA3A, NFATC2,
DDAH1, HLA-DMB, ADRM1, MMEL1, HLA-DRB4, MT-TL1, CLDN11, MIR181C, CTSH, GJB6, DHX58, DNASE1, IGHA1, GSTT1, MYDGF, ARSA, STAT4, SCN8A, MMP24, NECTIN2, PTPRM, PHGDH, AMACR, HLA-A, CXCL16,
KCNA3, PPARG, IL17D, KIR2DL5B, CDKN1C, SMAD7, AGBL2, SEMA4A, LRP1, GJA1, CD1A, AQP4, MAPK14, CNR2, HPRT1, NOS1, JAK2, BLTP1, OTUD3, PRSS3, LINGO1, FMR1, ERG, OLR1, TAM,
PCK1, CNP, TNFRSF10D, IFNB1, MBD2, IFIH1, CEP43, FLNB, CCL5, MIR590, PTGES, MROH2B, APC, RNF5, PLA2G7, IRF1, RFX1, LINC02580, CSF2, HLA-DQB2, FCRL1, BATF, MPV17L2, NTRK1, GRM4,
HLA-DRA, IL18, SPP1, IRF5, EIF2B2, CCL2, SOAT1, ERVK-12, MT-ND5, NAA25, SEC14L3, TNF, GAP43, TRAF3, MFN2, CASP8, MBL2, TUBA4A, NXF1, GALC, TRAF1, NAIP, SIL1, IL9, GORASP1,
CFB, MGAT5, CKLF, CXCR1, NCF1, ELMO1, IL6ST, CD276, RNF6, VMP1, ENTPD1, PTPRU, TYR, STAT1, TIPARP, GJC2, SLC2A4RG, MGAT1, GFI1, CP, DCN, RARA, SLAMF7, SLC11A1, UCP2,
CD177, CCL21, CEACAM5, IL17A, ERAP1, TNFSF10, CD19, ATG5, MIR448, HDAC3, ATXN2L, TAC4, CARD11, IFNA13, XRCC5, TOB1, ITGAL, UBC, STK17B, BRD2, MIR196A2, PKN2, KLRC4-KLRK1, DST, IL5,
S100A1, P2RX4, CXCR5, BUB1B, DDIT3, TLR3, TAP1, BIRC3, THBS1, IGF1, JAK3, CD69, SLC9A9, RIPK2, BCL2L1, PARK7, IFNA17, PVALB, MIR27B, MASP1, IL11, FCGR3A, MT-ND1, BST2, MT-ATP6,
VAV2, TPH2, SOCS1, EPS15L1, CYP24A1, CCR4, BDKRB1, IL2RB, TRAPPC9, AHSA1, CBLIF, DHX16, CXCR3, CLEC16A, CERS2, CX3CR1, KMT2A, SP1, CCR2, PRCP, A2M, PTPN22, MCAM, PXK, PTX3,
ALCAM, SCG2, PITPNM2, ZFP90, IL21R, EIF2AK2, LILRB4, HSPA14, HSPA1A, CLDN5, HT, ADAMTS1, LGALS8, NCOA2, GZMK, DAXX, CCR3, TLR8, LY6E, PTPN2, STAT3, CD200, PDGFRA, ITGAX, ITLN1,
FCRL3, LAMC2, GFAP, C9orf72, TH, NOS2, HCP5B, KIF1B, DEXI, ARSF, CXCR2, C2, COX8A, ZEB1, DLD, TBX21, PGPEP1, RNASEL, EPHA4, KCNH7, GABPA, EIF2B5, PLA2G4A, JAG1, LOC102723407,
PTPRN, IQCB1, TNFRSF9, IRGM, MIRLET7I, IGF2, CST3, ZIC1, RPS6KB1, METTL1, CD44, OMG, IL1RN, TRBV5-2, NDRG1, TAP2, POMC, KIR2DL1, CPOX, TREM2, GAPDH, SLC44A4, SLC1A2, PLEKHG5, CNTF,
CR2, NCOA5, EIF2S2, EHD1, HLA-DMA, CRYZ, HLA-DPB1, WFDC2, WT1, PTPRZ1, MAP3K5, HSP90AA1, ITCH, BCL10, IL1A, SMAD4, CLSTN2, MAPT, SACS, CTSZ, CRYGEP, CDR3, BTG1, PTAFR, CD28,
HLA-DRB5, ERVW-4, CD274, ANXA5, EBNA1BP2, AIMP2, F2RL1, CXCL10, PSORS1C1, TYRO3, MMP12, ANO2, ARHGAP31, CIITA, BCL2L2, MIR326, TET2, PARP1, RGMA, ISG20, ANKRD55, IL15, NR4A1, POU2AF1, NR0B2,
VIP, HRH4, CDKN2A, PPT2-EGFL8, POLDIP2, BANK1, MIR23B, FTO, MIR29B1, IL18BP, BMP5, EBI3, NFASC, IL5RA, PDCD1, MIR633, GPER1, AICDA, H2AX, MIF, KIF16B, SGSM3, MIR922, CCL3, MZB1,
TP53BP1, KIF21B, FST, CDKN2D, MMP9, CH25H, SYT1, TAC3, MEF2B, MIR26A1, MANBA, BACH2, MIR142, TP73, SNHG28, PRKCA, TNFAIP3, CD24, S1PR1, HLA-F-AS1, TLR9, HAP1, UNC13D, RAB4A, HSPD1,
CENPO, VIPR2, CD14, LOC105369230, MAG

Gene set: Multiple Sclerosis
